Organism: Homo sapiens
Source: miEAA, miRTarBase mature

microRNAs (11):
hsa-miR-9500, hsa-miR-4747-5p, hsa-miR-196a-5p, hsa-miR-4785, hsa-miR-937-5p, hsa-miR-4474-3p, hsa-miR-8081, hsa-miR-627-5p, hsa-miR-5196-5p, hsa-miR-644a, hsa-miR-493-3p

microRNA set: NKX6-1
